BRL 54443
Homo sapiens, Probes & Drugs

Targets (13):
- CYP3A4 (cytochrome P450 family 3 subfamily A member 4): biochemical pActivity 4.65
- NFO: biochemical pActivity 5.55
- MAPT (microtubule associated protein tau): biochemical pActivity 5.1
- HTR1F (5-hydroxytryptamine receptor 1F): agonist; biochemical pActivity 8.9
- CHRM1 (cholinergic receptor muscarinic 1): biochemical pActivity 4.78
- FBXO3 (F-box protein 3): biochemical pActivity 5.7
- CYP2D6 (cytochrome P450 family 2 subfamily D member 6 (gene/pseudogene)): biochemical pActivity 4.4
- THPO (thrombopoietin): biochemical pActivity 5.0
- HTR1E (5-hydroxytryptamine receptor 1E): agonist; biochemical pActivity 8.7
- CYP2C9 (cytochrome P450 family 2 subfamily C member 9): biochemical pActivity 4.5
- BLM (BLM RecQ like helicase): biochemical pActivity 4.95
- CYP1A2 (cytochrome P450 family 1 subfamily A member 2): biochemical pActivity 4.5
- NPSR1 (neuropeptide S receptor 1): biochemical pActivity 4.7
